GO term: secondary active sulfate transmembrane transporter activity
Species: Canis lupus familiaris
Database: Gene Ontology annotations
Description: Enables the secondary active transfer of sulfate from one side of a membrane to the other. Secondary active transport is the transfer of a solute across a membrane, up its concentration gradient. The transporter binds the solute and undergoes a series of conformational changes. Transport works equally well in either direction and is driven by a chemiosmotic source of energy. Secondary active transporters include symporters and antiporters.
Identifier: GO:0008271
Synonyms: secondary active sulphate transmembrane transporter activity; sulphate porter activity
Parent terms: is a sulfate transmembrane transporter activity; is a secondary active transmembrane transporter activity
Child terms with annotated genes: sodium:sulfate symporter activity (1); sulfate:bicarbonate antiporter activity (1); sulfate:chloride antiporter activity (1)
Aspect: molecular function
Evidence codes: IEA electronic annotation; ISS sequence or structural similarity

Genes annotated directly (1):
- UCP2 (uncoupling protein 2): enables, IEA; ISS

Genes annotated directly: enables, IEA (7):
CELSR3, SLC13A1, SLC26A1, SLC26A11, SLC26A2, SLC26A3, SLC26A4

Further genes annotated to more specific terms (1):
- SLC26A8 (solute carrier family 26 member 8)
